Gene list: MP:0000849 abnormal cerebellum morphology
Species: Mus musculus
Database: Enrichr library MGI Mammalian Phenotype 2017
Set type: genes associated with a phenotype

Genes (92):
- Acp2 (acid phosphatase 2, lysosomal)
- Aff1 (AF4/FMR2 family, member 1)
- Aga (aspartylglucosaminidase)
- Astn1 (astrotactin 1)
- Atp2b2 (ATPase, Ca++ transporting, plasma membrane 2)
- Atrn (attractin)
- Atxn7 (ataxin 7)
- Ca8 (carbonic anhydrase 8)
- Cacna1a (calcium channel, voltage-dependent, P/Q type, alpha 1A subunit)
- Cacna2d2 (calcium channel, voltage-dependent, alpha 2/delta subunit 2)
- Cadps2 (Ca2+-dependent activator protein for secretion 2)
- Ccnd2 (cyclin D2)
- Cdk5r1 (cyclin dependent kinase 5, regulatory subunit 1)
- Clcn2 (chloride channel, voltage-sensitive 2)
- Cntn1 (contactin 1)
- Cstb (cystatin B)
- Ctnna2 (catenin alpha 2)
- Cxcl12 (C-X-C motif chemokine ligand 12)
- Cxcr4 (C-X-C motif chemokine receptor 4)
- Dab1 (disabled 1)
- Cit (citron)
- Ebf2 (early B cell factor 2)
- Edaradd (EDAR associated via death domain)
- En1 (engrailed 1)
- En2 (engrailed 2)
- Fkbp8 (FK506 binding protein 8)
- Foxb1 (forkhead box B1)
- Foxi1 (forkhead box I1)
- Foxp2 (forkhead box P2)
- Fzd4 (frizzled class receptor 4)
- Gbx2 (gastrulation brain homeobox 2)
- Gjc2 (gap junction protein, gamma 2)
- Glb1 (galactosidase, beta 1)
- Gli3 (GLI-Kruppel family member GLI3)
- Grid2 (glutamate receptor, ionotropic, delta 2)
- Hspa5 (heat shock protein family A (Hsp70) member 5)
- Il17rd (interleukin 17 receptor D)
- Ireb2 (iron responsive element binding protein 2)
- Jakmip1 (janus kinase and microtubule interacting protein 1)
- Kcnj6 (potassium inwardly-rectifying channel, subfamily J, member 6)
- Kif2a (kinesin family member 2A)
- L1cam (L1 cell adhesion molecule)
- Lmnb2 (lamin B2)
- Lmx1a (LIM homeobox transcription factor 1 alpha)
- Lmx1b (LIM homeobox transcription factor 1 beta)
- Lpin2 (lipin 2)
- Lrp6 (low density lipoprotein receptor-related protein 6)
- Lynx1 (Ly6/neurotoxin 1)
- Map1b (microtubule-associated protein 1B)
- Mecp2 (methyl CpG binding protein 2)
- Megf10 (multiple EGF-like-domains 10)
- Mlc1 (megalencephalic leukoencephalopathy with subcortical cysts 1 homolog (human))
- Psap (prosaposin)
- Myh10 (myosin, heavy polypeptide 10, non-muscle)
- Myo5a (myosin VA)
- Ncam1 (neural cell adhesion molecule 1)
- Ncoa1 (nuclear receptor coactivator 1)
- Nefl (neurofilament, light polypeptide)
- Neurod1 (neurogenic differentiation 1)
- Nipbl (NIPBL cohesin loading factor)
- Nr1d1 (nuclear receptor subfamily 1, group D, member 1)
- Ocln (occludin)
- Olig1 (oligodendrocyte transcription factor 1)
- Pax5 (paired box 5)
- Pex2 (peroxisomal biogenesis factor 2)
- Pfdn1 (prefoldin 1)
- Plp1 (proteolipid protein (myelin) 1)
- Plxnb2 (plexin B2)
- Pomgnt1 (protein O-linked mannose beta 1,2-N-acetylglucosaminyltransferase)
- Pomk (protein-O-mannose kinase)
- Ppargc1a (peroxisome proliferative activated receptor, gamma, coactivator 1 alpha)
- Prkab1 (protein kinase, AMP-activated, beta 1 non-catalytic subunit)
- Prnp (prion protein)
- Pura (purine rich element binding protein A)
- Reln (reelin)
- Rere (arginine glutamic acid dipeptide (RE) repeats)
- Rora (RAR-related orphan receptor alpha)
- Scyl1 (SCY1-like 1 (S. cerevisiae))
- Skor2 (SKI family transcriptional corepressor 2)
- Slc12a6 (solute carrier family 12, member 6)
- Sod2 (superoxide dismutase 2, mitochondrial)
- Sox11 (SRY (sex determining region Y)-box 11)
- Sptbn4 (spectrin beta, non-erythrocytic 4)
- Suz12 (SUZ12 polycomb repressive complex 2 subunit)
- Uggt1 (UDP-glucose glycoprotein glucosyltransferase 1)
- Unc5c (unc-5 netrin receptor C)
- Vac14 (Vac14 homolog (S. cerevisiae))
- Vim (vimentin)
- Vldlr (very low density lipoprotein receptor)
- Zdhhc13 (zinc finger, DHHC domain containing 13)
- Zfp423 (zinc finger protein 423)
- Zfp521 (zinc finger protein 521)
